# Femoral bowing

Organism: Homo sapiens
Source: DisGeNET, all sources
Class: Finding

Score 0.1 to 0.3 (38):
- CLCN5 (Cl-/H+ antiporter 5)
- COL1A1 (collagen type I alpha 1 chain)
- COL10A1 (collagen type X alpha 1 chain)
- COL11A1 (collagen type XI alpha 1 chain)
- CYP27B1 (cytochrome P450 family 27 subfamily B member 1)
- FGFR3 (fibroblast growth factor receptor 3)
- FGFR2 (fibroblast growth factor receptor 2)
- FLNA (filamin A)
- LBR (lamin B receptor)
- LIFR (LIF receptor subunit alpha)
- MAN2B1 (mannosidase alpha class 2B member 1)
- MMP13 (matrix metallopeptidase 13)
- PCYT1A (phosphate cytidylyltransferase 1A, choline)
- PHEX (phosphate regulating endopeptidase X-linked)
- PLOD2 (procollagen-lysine,2-oxoglutarate 5-dioxygenase 2)
- POR (cytochrome p450 oxidoreductase)
- PTCH1 (patched 1)
- RMRP (RNA component of mitochondrial RNA processing endoribonuclease)
- SOX9 (SRY-box transcription factor 9)
- VDR (vitamin D receptor)
- WNT7A (Wnt family member 7A)
- POLR1A (RNA polymerase I subunit A)
- DYNC2I1 (dynein 2 intermediate chain 1)
- TRPV6 (transient receptor potential cation channel subfamily V member 6)
- TENT5A (terminal nucleotidyltransferase 5A)
- TRPV4 (transient receptor potential cation channel subfamily V member 4)
- P3H1 (prolyl 3-hydroxylase 1)
- DYNC2H1 (dynein cytoplasmic 2 heavy chain 1)
- PALB2 (partner and localizer of BRCA2)
- RSPRY1 (ring finger and SPRY domain containing 1)
- SCARF2 (scavenger receptor class F member 2)
- GORAB (golgin, RAB6 interacting)
- CYP2R1 (cytochrome P450 family 2 subfamily R member 1)
- SLC34A3 (solute carrier family 34 member 3)
- NEK8 (NIMA related kinase 8)
- BHLHA9 (basic helix-loop-helix family member a9)
- RNU4ATAC (RNA, U4atac small nuclear)
- PTCHD1-AS (PTCHD1 and PHEX antisense RNA)

UMLS: C1859461
